# PID_IL27_PATHWAY

Organism: Rattus norvegicus
Source: MSigDB C2, Enrichment Map gene sets
Note: members projected from human orthologs

Genes (24):
Ebi3, Gata3, Ifng, Il12a, Il12b, Il12rb2, Il17a, Il18, Il1b, Il2, Il27, Il27ra, Il6, Il6st, Jak1, Jak2, Stat1, Stat2, Stat3, Stat4, Stat5a, Tbx21, Tgfb1, Tnf
